Organism: Macaca mulatta
Source: Gene Ontology annotations
Aspect: biological process
Evidence codes: IEA electronic annotation

Genes annotated directly (1):
- GCM1 (glial cells missing transcription factor 1): involved in, IEA

GO term: regulation of cell differentiation involved in embryonic placenta development
Any process that modulates the rate, frequency or extent of cell differentiation that contributes to the progression of the placenta over time, from its initial condition to its mature state.
Identifier: GO:0060800
Parent terms: is a regulation of cell differentiation; is a regulation of reproductive process
Regulates: regulates cell differentiation involved in embryonic placenta development
